Increased megakaryocyte count
Homo sapiens, Human Phenotype Ontology gene annotations

Increased megakaryocyte number, i.e., of platelet precursor cells, present in the bone marrow.

Identifier: HP:0005513
Parent terms: is a Abnormal megakaryocyte morphology

Genes with this phenotype in their diseases (8):
- CALR (calreticulin): Essential thrombocythemia (ORPHA:3318, very frequent)
- GNE (glucosamine (UDP-N-acetyl)-2-epimerase/N-acetylmannosamine kinase): thrombocytopenia 12 with or without myopathy (OMIM:620757, 3/5)
- JAK2 (Janus kinase 2): Essential thrombocythemia (ORPHA:3318, very frequent); polycythemia vera (OMIM:263300)
- MPL (MPL proto-oncogene, thrombopoietin receptor): Essential thrombocythemia (ORPHA:3318, very frequent); thrombocythemia 2 (OMIM:601977)
- SF3B1 (splicing factor 3b subunit 1): Acquired idiopathic sideroblastic anemia (ORPHA:75564, very rare)
- SH2B3 (SH2B adaptor protein 3): Essential thrombocythemia (ORPHA:3318, very frequent)
- TET2 (tet methylcytosine dioxygenase 2): Essential thrombocythemia (ORPHA:3318, very frequent); Acquired idiopathic sideroblastic anemia (ORPHA:75564, very rare)
- TP53 (tumor protein p53): Essential thrombocythemia (ORPHA:3318, very frequent)
